embryonic/larval lymph gland
Drosophila melanogaster, FlyBase phenotype annotations (phenotypic class, or the anatomical structure affected)

Hematopoietic organ of the larva, located along the dorsal vessel, behind the brain. It produces the plasmatocytes, crystal cells and lamellocytes which are released at the end of the larval instar and onset of metamorphosis. It is composed of 3 pairs of bilateral lobes: an anterior primary lobe, a posterior secondary lobe and the most posterior lobe (or multiple lobes), the tertiary lobe. Each lobe is separated by pericardial cells. In the late embryo, the lymph gland consists of a single pair of lobes (primary lobes) containing around 20 cells each that flank the dorsal vessel. By the second larval instar, the lymph gland is composed of two or three new pairs of posterior lobes, and the primary lobes have increased in size to contain around 200 cells. During the first and early second larval instars, the lymph gland comprises only the hematopoietic progenitor population. The lymph gland increases in size ten-fold by the late third instar, and at this stage the progenitor cells (prohemocytes) become restricted to the medial region (medullary zone) of the primary lobe and become quiescent. The differentiated hemocytes are found in the periphery (cortical zone) of the primary lobe and these cells proliferate extensively. The posterior signaling center is a group of about 30 cells at the posterior tip of the primary lobe that secretes several signaling molecules and functions as a stem-cell niche. The secondary and tertiary lobes contain prohemocytes, and rarely a differentiated cell. Lymph glands are eliminated at metamorphosis.

Identifier: FBbt:00001668
Synonyms: embryonic/larval hematopoietic organ
Parent terms: is a multi-tissue structure; is a trunk mesoderm derivative; part of larval circulatory system
Child terms with annotated genes: primary lobe of embryonic/larval lymph gland (12); secondary lobe of embryonic/larval lymph gland (4); tertiary lobe of embryonic/larval lymph gland (2)

Genes whose perturbation gives this phenotype (58):
- asrij (asrij): asrij<9> (third instar larval stage) PMID:34295888
- C1GalTA (Core 1 Galactosyltransferase A): C1GalTA<EY13370> PMID:25779703
- cact (cactus): cact<3> PMID:9550723; cact<unspecified> (larval stage) PMID:9550723; cact<E8> PMID:9550723
- corto (corto): corto<420> PMID:9463384
- dom (domino): dom<3> PMID:11262242; dom<2> PMID:11262242; dom<6> PMID:11262242; 9 more
- dpp (decapentaplegic): dpp<d6> (third instar larval stage) PMID:18815369; dpp<d6> (embryonic stage) PMID:18815369; dpp<H46> PMID:15286786
- Hand (hand): Hand<173> PMID:17904115
- heca (headcase): heca<Δ84> (larval stage) PMID:30841641; heca<43> (larval stage) PMID:30841641
- hop (hopscotch): hop<Tum> (third instar larval stage) PMID:19737914; hop<Tum> (third instar larval stage) PMID:19641625; hop<T42> PMID:9032284; 3 more
- hth (homothorax): hth<64-1> PMID:17361183
- kn (knot): kn<col-1> PMID:17361183
- l(1)air1 (lethal aberrant immune response 1): l(1)air1<1> PMID:1907895
- l(1)air11 (lethal aberrant immune response 11): l(1)air11<1> PMID:1907895
- l(1)air13 (lethal aberrant immune response 13): l(1)air13<1> PMID:1907895
- l(1)air14 (lethal aberrant immune response 14): l(1)air14<1> PMID:1907895
- l(1)air15 (lethal aberrant immune response 15): l(1)air15<1> PMID:1907895
- l(1)air16 (lethal aberrant immune response 16): l(1)air16<c> PMID:1907895; l(1)air16<b> PMID:1907895
- l(1)air2 (lethal aberrant immune response 2): l(1)air2<1> PMID:1907895
- l(1)air4 (lethal aberrant immune response 4): l(1)air4<1> PMID:1907895
- l(1)air6 (lethal aberrant immune response 6): l(1)air6<1> PMID:1907895
- l(1)air9 (lethal aberrant immune response 9): l(1)air9<1> PMID:1907895
- l(2)gl (lethal (2) giant larvae): l(2)gl<4>
- l(2)k06524 (lethal (2) k06524): l(2)k06524<k06524> PMID:8224829
- l(2)k08634 (lethal (2) k08634): l(2)k08634<k08634> PMID:8224829
- l(2)mbn (lethal (2) malignant blood neoplasm): l(2)mbn<1>
- l(3)hem (lethal (3) hematopoiesis missing): l(3)hem<1> PMID:8192334
- l(3)mbn (lethal (3) malignant blood neoplasm): l(3)mbn<1>
- Lime (Linking immunity and metabolism): Lime<MI02952> (larval stage) PMID:31085193
- mxc (multi sex combs): mxc<1> PMID:12454071; mxc<1> PMID:37281385; mxc<G43> PMID:12454071; 5 more
- Myb (Myb oncogene-like): Myb<MH107> PMID:15489525
- N (Notch): N<Mcd8> (larval stage) PMID:12445385; N<l1N-ts1> PMID:15286786; N<55e11> (cell non-autonomous, somatic clone, third instar larval stage) PMID:24318532
- Nup154 (Nucleoporin 154kD): Nup154<k08204> PMID:10511559; Nup154<01501> PMID:10511559; Nup154<2> PMID:10511559
- Oda (Ornithine decarboxylase antizyme): Oda<lex47> PMID:12072471
- oho51 (overgrown hematopoietic organs 51): oho51<k21105> PMID:8224829
- oho55DE (overgrown hematopoietic organs 55DE): oho55DE<k03007> PMID:8224829
- Pen (Pendulin): oho31<k14401b> PMID:7790350; oho31<k14401b> PMID:8224829; oho31<k14401b> PMID:7790349
- pnr (pannier): pnr<VX6> PMID:15286786; pnr<VX6> PMID:15975941
- pnut (peanut): pnut<XP> PMID:8181057
- PPO1 (Prophenoloxidase 1): PPO1<Bc>; PPO1<Bc> PMID:11161576
- prod (proliferation disrupter): prod<k08810> PMID:9009204; prod<k08810> PMID:8224829
- RpS21 (Ribosomal protein S21): RpS21<k16814> PMID:10022917; RpS21<1>; RpS21<k16814> PMID:8224829
- RpS6 (Ribosomal protein S6): RpS6<WG1288> PMID:8384310; RpS6<hen1> PMID:8384310; RpS6<air8>
- senju (senju): senju<1> PMID:25901322
- SmD3 (Small ribonucleoprotein particle protein SmD3): SmD3<k13107> PMID:8224829; SmD3<k09037> PMID:8224829; SmD3<k15401> PMID:8224829; 1 more
- spag (spaghetti): spag<k12101> PMID:24394412; spag<k12101> PMID:9372188; spag<k12101> PMID:16816412; 1 more
- srp (serpent): srp<neo45> PMID:15975941
- sta (stubarista): sta<2> PMID:10022917
- Stat92E (Signal-transducer and activator of transcription protein at 92E): Stat92E<397> (third instar larval stage) PMID:19737914
- tin (tinman): tin<EC40> PMID:15975941; tin<346> PMID:15286786
- Tl (Toll): Tl<10b> PMID:15489525
- tu-mwh: tu-mwh<1>
- Ubx (Ultrabithorax): Ubx<9.22> PMID:15286786
- ush (u-shaped): ush<VX22> (third instar larval stage) PMID:19737914; ush<VX22> (larval stage) PMID:17936744
- wg (wingless): wg<l-17> PMID:15286786
- woc (without children): woc<rgl> PMID:10993670
- ytr (yantar): ytr<ΔP22> PMID:15302597; ytr<5E24> PMID:15302597
- zfh1 (Zn finger homeodomain 1): zfh1<2> (embryonic stage) PMID:18815369; zfh1<1> PMID:16455308
- Zfrp8 (Zinc finger protein RP-8): Zfrp8<SM206> (somatic clone) PMID:20023157; Zfrp8<M-1-1> PMID:17522156; Zfrp8<SM206> PMID:17522156

Further genes annotated to more specific terms (6):
- Mtpalpha (Mitochondrial trifunctional protein alpha subunit)
- Mtpbeta (Mitochondrial trifunctional protein beta subunit)
- Ocrl (Oculocerebrorenal syndrome of Lowe)
- trus (toys are us)
- Vps25 (Vacuolar protein sorting 25)
- whd (withered)
